Organism: Mus musculus (genes given as human orthologs)
Source: Harmonizome dataset JASPAR Predicted Mouse Transcription Factor Targets 2025
Set type: transcription factor
Association: target gene-transcription factor associations predicted using known transcription factor binding site motifs
Measurement: association by computational motif search

Genes (1416):
VN1R5, SPIN2B, SYCP3, ZNF34, PRAMEF7, OR8K3, PRL, DEFA6, RBMY1D, OR5B3, OR4C15, OR5P2, IFNA7, OR2AG2, OR8H3, OR8G5, OR4A16, FBXW12, EIF1AY, SSX4B, SLC22A9, MSANTD5, TAS2R14, CLDN34, OR7G2,
ALYREF, KRTAP10-11, KRTAP4-3, OR2AK2, OR14C36, MRGPRX1, OR5T2, H2AL3, OR5AC2, OR5H15, GZMB, KLRC1, CWC22, KRTAP4-5, OR4B1, PRSS2, ZNF429, SPOP, TRIM5, POTEA, OR2T5, OR5M9, PCDHB5, OR4C11, OR2AP1,
OR52R1, OR6C1, SERPINB3, OR51F1, CLEC2D, OR7A17, OR4C16, OR2AJ1, SLCO1A2, APOBEC2, OR7G1, OR5K4, NCKAP1L, OR14A2, CES2, SERPINB9, C5, SPATA31F1, MS4A6A, OR5AL1, CSTA, OR5K3, NLRP4, SULT2A1, OR5W2,
OR7D4, HSD3B1, H2BC13, OR4D10, OR2H1, OR4C46, CHGA, SERPINA3, RGS18, OR52N2, OR5AN1, LRIG3, OR8D2, OR10G9, OR5D18, KLRB1, LPA, OR5T3, LCN8, AKR1B10, OR10W1, TCL1B, MAGEB5, OR11H4, GTPBP1,
ZNF233, PCDHA4, OR4X2, OR13G1, OR11G2, OR5I1, CD200R1, OR7E24, SEMA3A, TNK2, OR5D3, SPAM1, SIRPB1, OR4C45, PHF11, OR4F29, MNDA, OR5M11, TAAR8, OR11H7, ZNF724, DEFB113, OR6C3, VN1R4, SP8,
HIF1AN, ITM2C, SLC6A2, RMDN2, SENP2, CRISP3, NEDD9, TEX13D, ZNF780A, TSHB, RHOG, OR4C12, OTUB2, MFSD12, NOX4, DMTF1, OR8U1, ASTL, OR5L1, AP4S1, RNASE3, L3MBTL4, ATOH7, MPG, H3Y2,
DEFB110, LIPT2, POLK, SRP54, OR9K2, GNG5B, PCDHB4, OR4K15, CYP3A5, PCDHGA11, LIPM, DAAM1, MRPS18A, OR2V2, TAS2R13, MPZ, LY6S, FILIP1L, TAF1B, OR8B12, UCHL3, RFPL4AL1, OR10AG1, KERA, OR8I2,
IPO7, APOL3, OR6C70, CYB5A, PXMP2, SPCS3, RCBTB2, CCDC172, TAS2R10, SEPTIN11, PSTPIP2, PXT1, ENAM, HBS1L, IDI1, GSTZ1, MBNL1, MBD1, OR5F1, CSN1S1, VANGL2, FMO4, ADGRG4, ZNF536, STAP1,
OR13C3, DHRS7C, SYT16, GBP2, OR2T7, OR8U3, ANKRD40, ANXA10, SLC4A10, DSPP, YIPF4, ATP5F1A, OR6C75, OLR1, SUB1, SLC26A3, PLPP3, GREM2, BCL2A1, XIRP2, CYLC1, CHRNA5, OR2W1, SLC10A2, DNAH7,
GBP6, ROS1, PPT1, SERPINB12, TRPM8, HJURP, COMMD3, MRPL16, POP5, RBM24, OR10H3, TPP2, NPR2, FHIP2A, PCDHA9, KRTAP3-3, EFTUD2, THAP1, DTHD1, GAPDH, OR8B3, N4BP2, ADGRF3, LPIN2, PLET1,
ZSCAN5B, SH3D19, MED27, CYP2A7, DAD1, MACC1, AKR1E2, OR51Q1, ANKRD37, OR5B21, HOPX, OR10A3, OR2A14, AGBL3, OR52A5, OR5M1, TMPRSS11F, OR5K2, OR56A3, TRPC5OS, LRRC19, OR2D3, FSHB, PCDHA5, OR12D3,
OR6C76, IFT57, GTF2H2C, CCL21, LDLR, KRT222, OR10G3, HIPK4, IL18RAP, LRRC10, CYB5R1, ERLEC1, PRKAB1, DCLK2, CLXN, TMEM35B, AVEN, COPB1, CLINT1, KIAA0408, ACADL, RNFT2, SPRING1, UGT1A7, HORMAD2,
ANKLE1, CHIA, KCNH8, H2BC4, CSMD3, FEZF2, OGN, MPHOSPH8, SFTPA2, EPGN, CCNB1, RBBP6, CDKAL1, KSR2, NBDY, C1QL2, S100A9, RGS6, BRI3BP, SLC17A6, REG1B, LIPI, ZKSCAN1, TIMM22, PLA2G4C,
CLRN1, SYSRN, MED30, TP53RK, CD40LG, SKIDA1, CEP128, OR2A12, KCNE1, ELAPOR2, ADH7, SIAH3, OR51E2, OR51C1, CCNT1, SPMIP11, SLC1A1, VXN, MRPL35, KAT2B, S1PR1, KIDINS220, MPLKIP, CD36, PCDHGB5,
PKIG, TNFSF15, OR1B1, FABP9, OR2T6, DNTTIP2, LCE5A, TSHR, OR5P3, NMS, GNE, HAUS1, OR8D1, NUP160, GXYLT1, MBD3L5, TEX26, PIKFYVE, IDH1, ZSWIM7, ANKHD1, TESK2, CRYGC, FGFR1, KRT28,
TAS2R4, OR52N4, LOC112694756, PRPF40B, PMP22, SFMBT2, DPEP2, GMPS, COL1A2, COPS3, USH2A, IFT81, RPTN, PELI2, FMR1NB, CAPNS2, OR9G4, ZNF212, DEFB107A, PHOX2B, TRIM6-TRIM34, ZFHX4, NPVF, PIK3CG, TMEM213,
JAGN1, POLN, HAVCR1, HAUS3, CMC4, BARHL1, CYCS, MRPS33, SERPINB7, SLC60A2, OR8A1, KRTAP4-12, ARL11, GTF2E2, SPATA9, OR4F17, FAM9B, MINAR2, MAP9, OR4N5, MAGEA10, TLR6, NEUROG2, ITGA1, H2AP,
ARMCX1, CD55, CTSO, LEPROT, GALNT5, MBL2, ZCCHC7, SLC6A20, RBBP5, LYRM7, ZNF426, ATG13, CPB1, FAM170A, ATP11B, MMP1, GRXCR2, LNX1, TMPRSS5, FOXN3, GCG, PRSS37, GEMIN8, TNFSF13B, BPNT1,
DEFB116, MED12, CPVL, RPL28, TEX47, OR52W1, PLS1, KANSL1, GTF3C6, ATP5PO, MANBAL, PPP1R2B, LAMTOR4, CSTF2T, METTL17, DNAAF19, CNGA1, PMPCB, TMEM62, UBQLN2, SLC28A2, ANKRD53, CERS2, GET4, PCDHGB1,
GLIPR1L1, GPR75-ASB3, GPR75, TNFAIP6, HMMR, ABHD4, PLXNA2, CLEC12A, OR51F2, PCDHB3, UBXN4, SAYSD1, SERPINB6, LPAR4, UBE2A, ZNF775, WT1, UGT2A2, SCFD1, CHORDC1, SUCLG1, TTLL1, F13B, AWAT2, MYEF2,
SLC11A2, MAP7D3, B3GLCT, AADACL4, BCL11B, PLSCR1, B4GAT1, TUFM, OR10X1, CRISPLD1, DCT, DEFB105B, AKR1B1, KANK3, ANGPTL1, ATP6V0D2, GP5, GABRR3, BHMT, TAAR5, GAL3ST4, TENM4, MAGEC3, ADD3, TDO2,
ARL13B, OR3A1, COX7A2L, IL11RA, LIPH, DLG1, RDH16, TTC23L, IFNB1, SMIM9, DBR1, TRIQK, GDNF, OR10H2, ENDOV, ADGRF5, ATRAID, MAB21L1, ZNF25, MAD1L1, NUDT1, PRTG, ENPP3, CENPW, FBXW2,
GMPR2, GPX1, POLR3B, ATP6AP2, SLC35F6, DLC1, TAMM41, TMEM225, CDC25A, OR6C65, LIX1, SDF2, HEY1, RNF121, XNDC1N, H4C15, NIPSNAP3A, FRMPD4, KRTAP13-2, NT5M, CEP70, MYRFL, QTRT2, NLRP9, TRIM52,
DCBLD2, PSMC1, BHLHE41, PMEL, MICA, ROBO3, CYLD, MRPS35, SOAT1, STT3A, TMEM207, CD163, ATP7B, CATSPERE, ALG3, EEF1AKMT4, TTC23, ODAM, ASB12, CDK5RAP2, TRIM22, ZBBX, CXCL10, ZRANB1, KIFC3,
DPPA4, OR10K1, SLC39A12, PSKH1, PZP, CWF19L2, BORCS7, ENDOD1, RAD51B, GRAMD2B, IL7R, IL21, ADAR, FCGRT, ACACA, TADA2A, HSD17B4, HOXB7, MYF5, SASS6, DPY30, RIOK2, BMX, MTDH, ERCC2,
FER1L5, OR2T1, ZC3HC1, CBY2, OR2L13, LMBRD2, SMU1, OR13H1, MEDAG, KDM4C, GZF1, SH2D1B, ARPC1B, DHX32, CCR5, STYX, HSPA12B, PIGT, VMA22, TOR1AIP2, A3GALT2, E2F2, OR52E5, CASP1, PCDHGA7,
TECTA, TRIM24, ADAMTS9, EPCIP, VWA3B, EOMES, OR2B11, OR9Q2, STEAP1B, MPO, TTC19, SKA2, POLR1E, LPCAT3, BCO2, OR10G6, ALAS2, KCNAB1, GOSR1, TMPRSS11D, KMT5C, GPATCH2, SPATA17, AP4E1, OR6F1,
TTPA, ACE2, TSPAN1, SOSTDC1, RB1CC1, MTFR2, CNOT7, FBXW10, MAPRE2, SF3B4, ROBO2, DRGX, STX7, NWD2, PNPLA8, M6PR, SPINK14, PTPRQ, PLPP7, CHD9, DCN, ASH2L, OR9Q1, FABP2, ZFAND6,
MMP27, SUSD6, IFRD1, PTGS1, NAV2, CCDC125, TTYH2, OR51V1, MAT1A, ZNF507, NAPSA, RPL36AL, PHYHIPL, HINFP, BTN3A1, TNRC18, SCEL, ARAP1, KTI12, IL6ST-DT, ZMPSTE24, TIMM17A, ARAP2, SRGAP1, PHOSPHO2,
CFAP210, TSC1, SMARCAD1, CCNG2, AURKB, SPINK8, OR4D5, BLZF1, TRAPPC3L, OR10D3, TSPYL4, OR6X1, DHX29, MTREX, OR2Y1, TEX15, THEMIS, IDI2, TCHHL1, TRIM29, KLHL8, ZKSCAN8, SFT2D1, KRTAP27-1, SHROOM3,
OR5M3, UXT, BEND3, ZNF217, KLHL41, DDI2, DDX59, EFCAB5, RNASEH2B, TGM7, CATSPERH, ZC3H12B, FGB, TMX2, MED19, OR52N5, WIPF2, DOT1L, JHY, NEU3, BPHL, NFIB, INTS4, GPR174, PRR11,
FPR1, TMEM45A, SPATA13, GLIPR1, CYP4F12, CSRNP3, LRRC3B, LSM14A, SLCO6A1, KCTD5, FSTL5, NDST4, DUSP6, FBXO46, EEF1AKMT1, TTC29, ANKLE2, FSBP, TINAGL1, PLSCR4, YARS2, TCF20, TPR, TEFM, EGFL7,
SEM1, MRPL13, ZCCHC17, CKMT1B, PRODH2, CERS6, VEPH1, TBC1D1, SHLD2, SYCP2, DCK, HAUS5, GRM5, SPDYE21, COPA, FCER2, ARHGAP29, SGK1, KTN1, C1S, ZNF354C, KLHL24, PSD3, SPART, CYP4F2,
CETN1, PROM1, LRRC49, MYOG, PDSS1, OR5D14, RAG2, SULT6B1, HEXIM1, UGT1A6, SPIRE1, STIL, PFKM, OR10AD1, LGALSL, DYM, KNL1, GRIA2, OR8B8, CACNG3, CAPN7, G2E3, SLC22A14, RPAP2, FGF10,
ITIH1, EPC2, ATXN2, COG3, SCG2, OR1J1, IL1R1, FAM228B, OR2J2, CPNE2, MAGEB16, TAS2R46, CADPS2, CALM1, TIPIN, GP2, NTNG2, PMCH, ZBTB25, PCDHAC2, TLR1, XPOT, SERTM2, RPLP1, PLSCR5,
KIAA0319, IL36R, TPH2, OGDH, DDX59-AS1, FER, VAMP4, SYTL5, UGT1A3, ERI2, REXO5, ZNF462, DHRS9, SLC52A3, PI4K2A, LYG2, USP25, ACSM2B, OR56A4, SATB2, OR4L1, TRAPPC13, SHLD3, ZC3H6, METTL22,
TATDN3, MTMR6, CLEC4C, OR1J4, TRIP13, ERMAP, TNFSF14, HDGFL2, ZSCAN12, NFU1, SPINK6, RIOX2, CNRIP1, CCL27, ZNF44, PARD3, MATCAP2, CLIP4, TUBA1B, PCDHGA5, TFEC, TIMM21, SFRP1, AREG, AADAC,
TCEA1, SIGLECL1, SEZ6, TRPC6, CLK4, OR51B4, CFH, TMUB2, PIK3C3, RNASET2, GABRG1, ASCL3, FKBP9, PCDHGA10, CST3, GALR2, ARL13A, KXD1, FKBP8, CEP295, FPR2, VPS13B, ZFP57, RFXANK, PTK6,
GNAT3, NUDCD2, DEFB124, MORN4, LGR4, DPY19L3, PCDHGA8, GHSR, NDUFAF1, NEU4, SEC14L2, TIRAP, PGAP1, ZFP42, TAF7, HYKK, HOOK3, SNX2, KCNS1, YPEL1, GPR22, ABCB1, IL34, IL13RA2, PRDM8,
CCDC107, CYLC2, CD5L, ADPRHL1, AZIN2, RPL29, RPL23A, TMEM106A, GDAP1, CYSLTR1, AHCYL2, ALKBH1, CNOT10, SNW1, GPR12, CABIN1, PDE4D, CUL2, BLOC1S4, IMMT, DIXDC1, ANKRD44, FAM240B, RIN3, H1-3,
OR4P4, OR6C2, SLC35A2, OCIAD2, TMEM126A, EXOG, ANP32A, NAT10, COL16A1, ENPP5, CELA2A, CNBD2, EIF3CL, RNF150, PLP1, COL4A4, COL4A3, CDC25C, ERMN, CYP7A1, PTH2R, MKNK1, RAB18, AOAH, MAT2B,
CLRN2, ACP3, TELO2, KIF14, NDN, RNF212, CYP4V2, TAS2R1, SUPT3H, ARMCX3, PNPLA6, MED18, OR5B2, MEF2C, EIF4A2, APPL2, P2RY12, HAL, DUSP19, NUP35, TIMCC, RBBP9, OR4F6, DEPDC1B, GAPVD1,
FRY, NIF3L1, FBXO25, PLPPR2, LRCH3, RPSA, FBXO43, TEK, AASDHPPT, TMEM260, SNX9, SMOX, GFRAL, LATS2, EPC1, LYG1, XCL1, GON7, KLKB1, LENG8, POC5, FASN, ZDHHC18, FOXO1, ELP3,
SEMA3E, PSMD5, VPREB1, RIMKLA, PDLIM3, CLDN2, GAL3ST3, RGS4, ALPP, TAF5, IFI44L, TTC33, ABCA4, SPIDR, PDCL3, PALLD, GLTPD2, RFK, CERT1, OR6N1, PMP2, SSR2, UPK1B, C1QTNF7, AMIGO2,
PCED1B, TFEB, EVI2B, ADAM28, XBP1, AOC2, NRARP, RAD18, AGMO, TRIM26, PHF10, DNAJA2, AGTR1, LRCOL1, TSG101, NMNAT2, PGBD5, RHBDF2, CCDC157, SF3A1, ABI3BP, RABL3, GTF2E1, LARP4, SLC25A43,
VWA8, TNK1, ARHGAP36, COG7, YIPF7, STX8, KIF4B, TMTC3, CCDC169, CLIC1, OPN1MW3, RADX, GDF3, ERC2, PI15, MCM5, ACOT1, ALOX15, FGF13, HLA-DOB, PDHX, CCND1, EGFR, OR5AP2, PROSER3,
PSMD14, STOML3, MMP28, SLCO1B1, TIMM10, ARTN, SMIM31, ANGPTL3, GYG1, SLC25A31, NME7, SLC22A16, RPL22L1, PCBP2, ABCC3, OR56B2, MPPE1, GPR87, NTM, TLN2, PFN4, CARMIL2, DEFB118, CLHC1, EVI2A,
COX5B, SRFBP1, POC1A, BCLAF3, CSF3R, RLIG1, CLEC1B, CERKL, NEUROD1, CFAP276, PLAC8, SERPINB8, DNAI3, TRIML2, SCAND3, DNAH12, RIMOC1, RNASEL, YEATS2, HRNR, CHRM2, ATAD2B, MCTS1, MARS2, OR10A2,
GPR18, OR51I1, GTF2A2, OR5V1, TRAT1, DTD1, DBX2, RCC1, MAGEL2, CNGA3, SPINK9, DGKB, MLLT3, EFEMP2, RBM12B, SLC1A3, FABP3, NME5, PPP6R2, RHAG, SHROOM1, SMIM14, UBE2K, THOC2, OR56B4,
TES, STK10, IFIT3, DNAH6, RUNX2, NCAPG, ZNF334, GPX3, CDH13, HDGF, LAPTM4A, SULT1B1, FXYD6-FXYD2, TXNRD3, RAD51AP2, PRR23B, MAT2A, UBE2S, REM2, NDUFB11, TMC1, CCDC184, NUCKS1, MRPL19, CR1,
CATSPERB, NEUROD6, UBXN11, KCNJ10, UCMA, PSMB2, FAM8A1, NAT8, GGA3, MRPS7, TMEM203, RFT1, SYNC, TFPI2, CES1, PURA, GOLGA8G, BPGM, EPHB3, SPINK13, NEK3, RBM8A, DNAH2, MS4A5, ZNF180,
ITPRID1, ZKSCAN7, RP1L1, UBAP1, DCUN1D1, OR4A47, DTYMK, NAPEPLD, KLHL6, TAF9, AKAP17A, RAD52, MARCKS, MMRN1, PCDHGB7, SPRYD4, SPATA31D4, SPATA31H1, CHAF1A, TRPC7, S100G, KCTD15, ADAM20, ITIH2, LHX9,
HOOK2, ATAT1, OTOGL, H2AZ2, SCAI, ZNF845, CLCA1, TP63, OR52E6, PM20D1, ANKS4B, CDH26, PCDHB2, CNGB3, RIPPLY3, SLCO4A1, SKA1, LRRC47, MRPL40, PUM2, OR6K3, CACNA1D, ABCB5, CHIC1, DRC9,
BEST3, WDR38, BTBD16, ARFGEF3, SNPH, GNAS, GSC, LGALS12, ASB4, LRIT2, HBE1, SAMD9L, PLCE1, CREBRF, CENPL, DARS2, RPP14, HTD2, ZNF276, CUL5, FANCC, LOC107987479, SECISBP2L, TAF9B, EZR,
MEIS1, ERN2, RIOK3, SSBP3, SUPT6H, ACVR2B, BLCAP, CORT, FAM177A1, CTXN2, EML6, ARL8B, OGFRL1, PCNX1, PACSIN3, DSG3, OR51G1, ZNF778, SFTPD, CCDC178, VPS41, MKRN2OS, MMUT, STAMBPL1, TMED3,
SP7, LBX1, LIN7A, SLC12A9, ARID5A, PTX3, DEDD, KRTAP5-11, FAM133B, NDRG4, OGT, DSCAM, RFX8, TMX3, PSMD11, OR5B12, IL36RN, PGGT1B, NEDD8, CLVS2, SMIM17, IMP4, OTOP3, ZNF146, UCHL5,
FAM110A, AGK, ANXA5, GJA1, ADCY6, NONO, CHRNA6, RNF34, CCN6, SGCG, SCPPPQ1, PDHA1, UBR3, HOXC12, ANKRD49, MRE11

Gene list: Alx4
ALX homeobox 4. This gene encodes a paired-like homeodomain transcription factor expressed in the mesenchyme of developing bones, limbs, hair, teeth, and mammary tissue. Mutations in this gene cause parietal foramina 2 (PFM2); an autosomal dominant disease characterized by deficient ossification of the parietal bones. Mutations in this gene also cause a form of frontonasal dysplasia with alopecia and hypogonadism; suggesting a role for this gene in craniofacial development, mesenchymal-epithelial communication, and hair follicle development. Deletion of a segment of chromosome 11 containing this gene, del(11)(p11p12), causes Potocki-Shaffer syndrome (PSS); a syndrome characterized by craniofacial anomalies, mental retardation, multiple exostoses, and genital abnormalities in males. In mouse, this gene has been shown to use dual translation initiation sites located 16 codons apart. [provided by RefSeq, Oct 2009] (NCBI Entrez Gene Database, 60529)
Link: https://ncbi.nlm.nih.gov/gene/11695
